Gene set: ROR1
Species: Homo sapiens
Database: Harmonizome dataset Pathway Commons Protein-Protein Interactions
Description: receptor tyrosine kinase-like orphan receptor 1. This gene encodes a receptor tyrosine kinase-like orphan receptor that modulates neurite growth in the central nervous system. The encoded protein is a glycosylated type I membrane protein that belongs to the ROR subfamily of cell surface receptors. It is a pseudokinase that lacks catalytic activity and may interact with the non-canonical Wnt signalling pathway. This gene is highly expressed during early embryonic development but expressed at very low levels in adult tissues. Increased expression of this gene is associated with B-cell chronic lymphocytic leukaemia. Alternative splicing results in multiple transcript variants encoding different isoforms. [provided by RefSeq, Jun 2012] (NCBI Entrez Gene Database, 4919)
Link: http://www.ncbi.nlm.nih.gov/gene/4919
Set type: interacting protein
Association: protein-protein associations from low-throughput or high-throughput protein-protein interaction data
Measurement: association by data aggregation

Genes (20):
- AP2A1 (adaptor related protein complex 2 subunit alpha 1)
- AP2A2 (adaptor related protein complex 2 subunit alpha 2)
- AP2B1 (adaptor related protein complex 2 subunit beta 1)
- AP2M1 (adaptor related protein complex 2 subunit mu 1)
- AP2S1 (adaptor related protein complex 2 subunit sigma 1)
- APP (amyloid beta precursor protein)
- CLTA (clathrin light chain A)
- CLTB (clathrin light chain B)
- CLTC (clathrin heavy chain)
- EGFR (epidermal growth factor receptor)
- ERBB3 (erb-b2 receptor tyrosine kinase 3)
- MORC3 (MORC family CW-type zinc finger 3)
- NGF (nerve growth factor)
- PIK3R1 (phosphoinositide-3-kinase regulatory subunit 1)
- SRC (SRC proto-oncogene, non-receptor tyrosine kinase)
- TBC1D1 (TBC1 domain family member 1)
- TBC1D4 (TBC1 domain family member 4)
- TRIM21 (tripartite motif containing 21)
- UBC (ubiquitin C)
- WNT5A (Wnt family member 5A)
